Set: positive regulation of endothelial cell migration
Species: Homo sapiens
Database: Harmonizome dataset GO Biological Process Annotations 2023
Description: Any process that increases the rate, frequency, or extent of the orderly movement of an endothelial cell into the extracellular matrix to form an endothelium. (Gene Ontology, GO_0010595)
Link: http://amigo.geneontology.org/amigo/term/GO_0010595
Set type: biological process
Association: gene-biological process associations from curated gene annotations
Measurement: association by literature curation

Genes (86):
AAMP, ABL1, ADAM17, AGT, AKT1, AKT3, ANGPT1, ANGPT4, ANXA3, ATOH8, ATP5F1A, ATP5F1B, BCAR1, BCAS3, BMP4, BMPR2, CALR, CD40, CRIPTO, EDN1, EGF, EMC10, ETS1, FGF1, FGF18,
FGF2, FGFR1, FLT4, FOXC2, FOXP1, FUT1, GATA2, GATA3, GFUS, GPI, GPLD1, GRN, HIF1A, HMGB1, HSPB1, ITGB1BP1, ITGB3, KDR, LGMN, MAP2K3, MAPK14, MET, NELL1, NELL2, NOS3,
NUS1P3, P2RX4, PDCD6, PDGFB, PDPK1, PIK3CB, PIK3CD, PIK3CG, PLCG1, PLPP3, PRKCA, PRKD1, PRKD2, PROX1, PSG1, PTK2B, RAC1, RHOB, RIN2, ROCK2, RRAS, SASH1, SCARB1, SEMA5A, SIRT1,
SMOC2, SPARC, STAT5A, TEK, TGFB1, THBS1, TMSB4X, VEGFA, WNT5A, ZC3H12A, ZNF580
